Organism: Mus musculus
Source: DIANA-TarBase v9

Targets supported by HITS-CLIP (1):
Npat

microRNA: mmu-miR-1197-3p
